Gene set: DG(20:2(11Z,14Z)/20:5(5Z,8Z,11Z,14Z,17Z)/0:0)
Species: Homo sapiens
Database: Harmonizome dataset HMDB Metabolites of Enzymes
Link: http://www.hmdb.ca/metabolites/HMDB07433
Set type: metabolite
Association: protein-metabolite associations by manual literature curation
Measurement: association by literature curation

Genes (120):
- PRKCE (protein kinase C epsilon)
- VAV3 (vav guanine nucleotide exchange factor 3)
- CDS1 (CDP-diacylglycerol synthase 1)
- DGAT1 (diacylglycerol O-acyltransferase 1)
- RACGAP1 (Rac GTPase activating protein 1)
- RAF1 (Raf-1 proto-oncogene, serine/threonine kinase)
- ROCK1 (Rho associated coiled-coil containing protein kinase 1)
- PRKCA (protein kinase C alpha)
- DGKG (diacylglycerol kinase gamma)
- PLCB1 (phospholipase C beta 1)
- SNTG1 (syntrophin gamma 1)
- PLCG1 (phospholipase C gamma 1)
- PLCZ1 (phospholipase C zeta 1)
- MOGAT3 (monoacylglycerol O-acyltransferase 3)
- PRKD3 (protein kinase D3)
- VAV1 (vav guanine nucleotide exchange factor 1)
- PLEKHM1P1 (pleckstrin homology and RUN domain containing M1 pseudogene 1)
- PITPNM1 (phosphatidylinositol transfer protein membrane associated 1)
- DGKH (diacylglycerol kinase eta)
- RASSF5 (Ras association domain family member 5)
- DGKB (diacylglycerol kinase beta)
- CDIPT (CDP-diacylglycerol--inositol 3-phosphatidyltransferase)
- GMIP (GEM interacting protein)
- UNC13C (unc-13 homolog C)
- ARHGAP29 (Rho GTPase activating protein 29)
- SGMS1 (sphingomyelin synthase 1)
- ARAF (A-Raf proto-oncogene, serine/threonine kinase)
- DGKZ (diacylglycerol kinase zeta)
- PLCB4 (phospholipase C beta 4)
- AWAT1 (acyl-CoA wax alcohol acyltransferase 1)
- PNLIPRP1 (pancreatic lipase related protein 1)
- PLCD4 (phospholipase C delta 4)
- RASGRP2 (RAS guanyl releasing protein 2)
- PNLIPRP3 (pancreatic lipase related protein 3)
- PNPLA3 (patatin like domain 3, 1-acylglycerol-3-phosphate O-acyltransferase)
- AWAT2 (acyl-CoA wax alcohol acyltransferase 2)
- DGKD (diacylglycerol kinase delta)
- PRKCI (protein kinase C iota)
- VAV2 (vav guanine nucleotide exchange factor 2)
- PLEKHM3 (pleckstrin homology domain containing M3)
- PRKD1 (protein kinase D1)
- ARHGAP45 (Rho GTPase activating protein 45)
- UNC13A (unc-13 homolog A)
- DEF8 (differentially expressed in FDCP 8 homolog)
- PLPP3 (phospholipid phosphatase 3)
- PLCB3 (phospholipase C beta 3)
- STAC (SH3 and cysteine rich domain)
- DGAT2L6 (diacylglycerol O-acyltransferase 2 like 6)
- STAC2 (SH3 and cysteine rich domain 2)
- RASGRP4 (RAS guanyl releasing protein 4)
- PRKCQ (protein kinase C theta)
- PNLIPRP2 (pancreatic lipase related protein 2 (gene/pseudogene))
- PRKCH (protein kinase C eta)
- LIPE (lipase E, hormone sensitive type)
- MYO9A (myosin IXA)
- PRKCG (protein kinase C gamma)
- TRPC3 (transient receptor potential cation channel subfamily C member 3)
- PGS1 (phosphatidylglycerophosphate synthase 1)
- PLCE1 (phospholipase C epsilon 1)
- PLCD1 (phospholipase C delta 1)
- DGAT2 (diacylglycerol O-acyltransferase 2)
- PNPLA2 (patatin like domain 2, triacylglycerol lipase)
- PLCH2 (phospholipase C eta 2)
- PLPP2 (phospholipid phosphatase 2)
- STAC3 (SH3 and cysteine rich domain 3)
- DAGLA (diacylglycerol lipase alpha)
- RASSF1 (Ras association domain family member 1)
- RASGRP3 (RAS guanyl releasing protein 3)
- DGKQ (diacylglycerol kinase theta)
- PRKD2 (protein kinase D2)
- MOGAT1 (monoacylglycerol O-acyltransferase 1)
- PRKCB (protein kinase C beta)
- DAGLB (diacylglycerol lipase beta)
- SGMS2 (sphingomyelin synthase 2)
- ARHGEF2 (Rho/Rac guanine nucleotide exchange factor 2)
- CHPT1 (choline phosphotransferase 1)
- CDC42BPB (CDC42 binding protein kinase beta)
- GAL3ST1 (galactose-3-O-sulfotransferase 1)
- TRPC7 (transient receptor potential cation channel subfamily C member 7)
- MYO9B (myosin IXB)
- KSR1 (kinase suppressor of ras 1)
- AGK (acylglycerol kinase)
- CIT (citron rho-interacting serine/threonine kinase)
- CHN2 (chimerin 2)
- CDS2 (CDP-diacylglycerol synthase 2)
- PRKCZ (protein kinase C zeta)
- MOGAT2 (monoacylglycerol O-acyltransferase 2)
- TNS2 (tensin 2)
- CDC42BPA (CDC42 binding protein kinase alpha)
- CHN1 (chimerin 1)
- UNC13B (unc-13 homolog B)
- PLCH1 (phospholipase C eta 1)
- PNPLA4 (patatin like domain 4, phospholipase and triacylglycerol lipase)
- RAPGEF2 (Rap guanine nucleotide exchange factor 2)
- PRKCD (protein kinase C delta)
- BRAF (B-Raf proto-oncogene, serine/threonine kinase)
- ARHGEF28 (Rho guanine nucleotide exchange factor 28)
- DGKK (diacylglycerol kinase kappa)
- CDC42BPG (CDC42 binding protein kinase gamma)
- PDZD8 (PDZ domain containing 8)
- PLPP1 (phospholipid phosphatase 1)
- TRPC6 (transient receptor potential cation channel subfamily C member 6)
- DGKE (diacylglycerol kinase epsilon)
- AKAP13 (A-kinase anchoring protein 13)
- LIPF (lipase F, gastric type)
- PLCB2 (phospholipase C beta 2)
- LIPG (lipase G, endothelial type)
- KSR2 (kinase suppressor of ras 2)
- PLCD3 (phospholipase C delta 3)
- PCYT1A (phosphate cytidylyltransferase 1A, choline)
- LPL (lipoprotein lipase)
- RASGRP1 (RAS guanyl releasing protein 1)
- CEL (carboxyl ester lipase)
- PLEKHM1 (pleckstrin homology and RUN domain containing M1)
- ROCK2 (Rho associated coiled-coil containing protein kinase 2)
- DGKI (diacylglycerol kinase iota)
- LIPC (lipase C, hepatic type)
- PLCG2 (phospholipase C gamma 2)
- PNLIP (pancreatic lipase)
- DGKA (diacylglycerol kinase alpha)
